Reflex Sympathetic Dystrophy
Homo sapiens, Harmonizome dataset HuGE Navigator Gene-Phenotype Associations

OMIM mapping confirmed by DO. [SN]. (Human Disease Ontology, DOID_1811)

Set type: phenotype
Association: gene-phenotype associations by automated GWAS curation
Measurement: genetic association by text-mining

Genes (11):
- TACR1 (tachykinin receptor 1)
- TNF (tumor necrosis factor)
- IL1A (interleukin 1 alpha)
- IL6 (interleukin 6)
- ADRA1A (adrenoceptor alpha 1A)
- TAC1 (tachykinin precursor 1)
- NPY (neuropeptide Y)
- ADRB2 (adrenoceptor beta 2)
- ACE (angiotensin I converting enzyme)
- TGFB1 (transforming growth factor beta 1)
- CALCA (calcitonin related polypeptide alpha)
